Organism: Gallus gallus
Source: Gene Ontology annotations
Aspect: biological process
Evidence codes: IDA direct assay; IEA electronic annotation

Genes annotated directly (5):
- AvBD10 (avian beta-defensin 10): involved in, IDA PMID:25941665
- AvBD4 (avian beta-defensin 4): involved in, IDA PMID:25941665
- IL17RA (interleukin 17 receptor A): involved in, IEA
- IL17RC (interleukin 17 receptor C): involved in, IEA
- JAGN1 (jagunal homolog 1): involved in, IEA

Further genes annotated to more specific terms (4):
- CARD9 (caspase recruitment domain family member 9)
- GAPDH (glyceraldehyde-3-phosphate dehydrogenase)
- MYO1F (myosin IF)
- TF (transferrin (ovotransferrin))

GO term: defense response to fungus
Reactions triggered in response to the presence of a fungus that act to protect the cell or organism.
Identifier: GO:0050832
Synonyms: defence response to fungi; defence response to fungus; defense response to fungi
Parent terms: is a defense response; is a response to fungus
Child terms with annotated genes: antifungal humoral response (1); antifungal innate immune response (3)
